Phenotype: ventral row of wing sensilla
Species: Drosophila melanogaster
Database: FlyBase phenotype annotations (phenotypic class, or the anatomical structure affected)
Description: Single row of sensilla anteriorly located on the ventral aspect of the wing margin. It is composed of approximately 77-79 (for males/females) singly innervated, stout mechanosensory bristles interspersed with approximately 17-20 recurved, multiply innervated chemosensory bristles (Hartenstein and Posakony, 1989).
Identifier: FBbt:00004333
Parent terms: is a sensillum row; part of wing blade ventral compartment
Child terms with annotated genes: ventral row of triple row of wing sensilla (19); ventral row of double row of wing sensilla (8)

Genes whose perturbation gives this phenotype (9):
- arm (armadillo): arm<1> PMID:8162860; arm<8> PMID:8162860; arm<BCD7> PMID:8162860
- da (daughterless): da<3> (somatic clone) PMID:16554363
- Gart (GART trifunctional enzyme): Gart<2> PMID:2108904; Gart<5> PMID:2108904; Gart<8> PMID:2108904; 5 more
- numb (numb): numb<hs.PU> PMID:8313469
- pb (proboscipedia): pb<hs.PB> PMID:7882980
- sc (scute): sc<10-1> PMID:16554363
- sens (senseless): sens<E2> (somatic clone) PMID:16554363
- shi (shibire): shi<2> (heat sensitive) PMID:8126598
- wg (wingless): wg<l-12> PMID:8223270; wg<l-12> PMID:8162860; wg<17en40cP1> PMID:8223270

Further genes annotated to more specific terms (23):
- ab (abrupt)
- ap (apterous)
- br (broad)
- ct (cut)
- dally (division abnormally delayed)
- Delta (delta)
- Dipr (Distal into proximal)
- Dll (Distal-less)
- fu (fused)
- hh (hedgehog)
- hry (hairy)
- l(2)gl (lethal (2) giant larvae)
- N (Notch)
- neur (neuralized)
- Notum (notum)
- nub (nubbin)
- Poxn (Pox neuro)
- Ras64B (Ras oncogene at 64B)
- salm (spalt major)
- sax (saxophone)
- sgg (shaggy)
- Su(H) (Suppressor of Hairless)
- tkv (thickveins)
